Organism: Homo sapiens
Source: RegNetwork

Targets (2581):
A2M-AS1, AAMDC, AAMP, ABCA11P, ABCA15P, ABCB10, ABCB8, ABCC5, ABHD1, ABHD11, ABHD15, ABHD3, ABHD5, ABITRAM, ABR, ABRAXAS1, ABT1, ABTB1, ABTB2, ACACA, ACAD9, ACADVL, ACAP2, ACAT2, ACBD4,
ACBD6, ACD, ACLY, ACO1, ACOT7, ACSF3, ACSL3, ACTC1, ACTMAP, ACTR10, ACTR1A, ACTR1B, ACVR2B, ACY1, ADAM10, ADAM17, ADAM9, ADAMTS16, ADAMTS18, ADCY1, ADCY8, ADCY9, ADGRE1, ADGRE5, ADGRG3,
ADI1, ADK, ADRA1B, ADSS1, ADSS2, AFDN-DT, AFF1, AFTPH, AGBL5, AGMAT, AGPAT2, AIMP2, AJM1, AJUBA, AKAP1, AKIRIN2, AKR1A1, AKT1S1, ALDH16A1, ALDH1B1, ALDH3B1, ALDOA, ALG10, ALG3, ALMS1,
ALOX12-AS1, ALOX12B, ALOXE3, ALX4, AMD1, AMDHD1, AMIGO2, AMMECR1L, AMOTL2, ANAPC13, ANAPC2, ANKH, ANKHD1, ANKHD1-EIF4EBP3, ANKMY2, ANKRD1, ANKRD10, ANKRD13B, ANKRD17, ANKRD27, ANKRD33B, ANKRD36, ANKRD36B, ANKS1A, ANLN,
ANO8, ANTKMT, ANXA6, AP1G2, AP1S2, AP3S2, AP4B1, AP5S1, APAF1, APBA1, APEH, APH1A, APLP2, APOA2, APOBR, AQP1, ARAP1, ARF4, ARFIP2, ARFRP1, ARHGAP27, ARHGAP45, ARHGEF17, ARHGEF28, ARID1A,
ARID3A, ARID5A, ARID5B, ARIH2OS, ARK2N, ARL14EP, ARL4A, ARL6, ARL6IP1, ARMC10, ARPC4, ARPC4-TTLL3, ARPC5, ARPIN, ARPIN-AP3S2, ARRDC1-AS1, ARSA, ASB1, ASCC3, ASF1B, ASIC4, ASNS, ASPDH, ASPH, ATF2,
ATF3, ATF5, ATG16L1, ATG2A, ATG3, ATG9B, ATL3, ATN1, ATP1A1, ATP1B2, ATP1B3, ATP5F1E, ATP5PD, ATPAF2, ATPSCKMT, ATRAID, ATXN10, ATXN2, ATXN7L3, AUNIP, AUP1, AURKAIP1, AVPI1, AVPR2, AZI2,
B4GALNT1, B4GALT1, B4GALT5, BAD, BAG4, BAG5, BAG6, BAHD1, BAIAP2, BAMBI, BARX1, BATF, BAZ2A, BBS4, BCAN, BCAS4, BCAT2, BCDIN3D-AS1, BCKDHA, BCKDHB, BCKDK, BCL2, BCL2L1, BCL3, BCL7B,
BCL9L, BCR, BCRP2, BDNF, BEND3, BEST3, BFAR, BHLHE23, BHLHE40, BIRC3, BIRC7, BLMH, BLOC1S1, BLOC1S6, BLTP2, BLZF1, BMAL1, BMAL2, BMP1, BMPR2, BNC1, BNIP2, BOP1, BORCS6, BRAF,
BRAT1, BRCA2, BRD1, BRD2, BRF1, BRF2, BRSK1, BSG, BST2, BTBD1, BTBD16, BTBD19, BTBD3, BTK, BUB1B, BZW2, C10orf62, C11orf58, C11orf86, C15orf61, C15orf62, C16orf54, C17orf100, C19orf33, C19orf48P,
C1GALT1, C1orf159, C1orf220, C1orf53, C1QL2, C1QTNF1, C20orf141, C21orf58, C21orf91, C2CD2L, C2orf15, C2orf81, C3, C3orf18, C4orf36, C6orf62, C6orf89, C8orf58, CABIN1, CACNA2D1, CACNA2D2, CACNB3, CACNG4, CACTIN, CACUL1,
CALCB, CALR, CAMKK1, CAMKK2, CANT1, CARD10, CARD19, CARF, CARINH, CARNMT1, CARS2, CASKIN1, CASP6, CASP9, CATSPERD, CAVIN3, CBFA2T2, CBR3, CBX3P2, CBX6, CBX7, CC2D1B, CCDC107, CCDC162P, CCDC169,
CCDC169-SOHLH2, CCDC177, CCDC28A, CCDC28A-AS1, CCDC3, CCDC32, CCDC38, CCDC47, CCDC57, CCDC85C, CCDC88C, CCDC92, CCL22, CCNF, CCNK, CCNL1, CCNO, CCNQ, CCNYL1, CCT4, CD14, CD226, CD300LG, CD320, CD44,
CD46, CD53, CD55, CD59, CD70, CDC14A, CDC16, CDC25A, CDC26, CDC40, CDC42BPG, CDC42EP4, CDC7, CDC73, CDCA4, CDCA7, CDCA7L, CDCP2, CDH22, CDHR2, CDIP1, CDK16, CDK18, CDK2, CDK2AP1,
CDK2AP2, CDK3, CDK5, CDK5R2, CDK6, CDK9, CDKL3, CDKN1A, CDKN2A, CDR2, CDV3, CDX2, CEBPA-DT, CEBPD, CEBPG, CELF1, CELF2, CELF4, CELF6, CELSR1, CELSR2, CEMIP2, CENPB, CENPS, CENPS-CORT,
CEP112, CEP135, CEP20, CEP250, CEP290, CEP295, CEP57L1, CEP78, CEP95, CERS5, CFAP410, CFD, CFDP1, CFL1, CFLAR, CGGBP1, CHAMP1, CHASERR, CHD7, CHDH, CHKA, CHMP1A, CHPF, CHPT1, CHST1,
CHST6, CHTOP, CIB1, CIMIP5, CIRBP, CIRBP-AS1, CISH, CITED1, CITED2, CITED4, CKS2, CLCF1, CLCN2, CLCN4, CLDN4, CLEC17A, CLIC3, CLIC4, CLIP1, CLK2, CLN3, CLNS1A, CLSTN1, CLTA, CLTB,
CNGA1, CNNM1, CNNM3, CNNM4, CNOT2, CNOT6L, CNP, CNTLN, CNTNAP1, COA4, COBL, COBLL1, COL12A1, COL27A1, COL4A3, COL4A4, COL5A1, COL7A1, COMTD1, COPS3, COPS5, COQ10A, COQ10B, COQ2, COQ4,
COQ6, CORO1A, COX5B, COX6A1, COX8A, CPAP, CPEB2-DT, CPLANE2, CPNE2, CPNE8, CPT1A, CRABP2, CRAMP1, CREB3, CRELD1, CRIP1, CRLF1, CRTAC1, CRTC3, CSAD, CSF3, CSF3R, CSMD3, CSNK2B, CSPG4,
CST9, CSTA, CSTF3, CT62, CTBP1, CTBP1-DT, CTCF, CTCFL, CTDP1, CTNNAL1, CTR9, CTSH, CTSS, CUTALP, CXADR, CXCL8, CXCR4, CXorf38, CYB561, CYB561D2, CYB5R1, CYP20A1, CYP51A1, CYTH2, DACT3,
DACT3-AS1, DAG1, DAGLB, DALRD3, DAZAP1, DCAF15, DCAF16, DCAF17, DCAF6, DCAF7, DCAKD, DCK, DCPH1, DCPS, DCUN1D2, DDAH1, DDAH2, DDB1, DDB2, DDHD2, DDR1, DDX17, DDX39B, DDX5, DDX54,
DDX59, DECR2, DENND1A, DENND4A, DENND4B, DEPDC1B, DEPDC5, DESI2, DGCR8, DGKI, DGLUCY, DHRS12, DHTKD1, DHX35, DHX9, DIAPH2, DIAPH3, DICER1-AS1, DIDO1, DIO3, DISP1, DISP3, DKFZP434A062, DKKL1, DLG2,
DLG3, DLG4, DLG5, DLG5-AS1, DLGAP1, DLGAP1-AS1, DLK1, DLL4, DLST, DMAC2L, DMGDH, DMPK, DMXL1, DNAJA2, DNAJA3, DNAJB2, DNAJB9, DNAJC16, DNAJC21, DNAJC30, DNAJC6, DNAJC9, DNAJC9-AS1, DNASE1L1, DNLZ,
DNM1, DNTTIP1, DOC2B, DOCK2, DOCK3, DOK7, DOLK, DPH5, DPH7, DPP3, DPY19L1, DQX1, DRAM2, DRAXIN, DSN1, DSTYK, DTNBP1, DTWD2, DUBR, DUSP13B, DUSP16, DUSP4, DUSP5, DUT, DVL1,
DYNLT2B, DYNLT3, DYNLT4, DYRK3, DZIP1L, EBF3, EBI3, ECM1, EDA, EDC4, EDEM1, EEA1, EED, EEF1AKMT1, EEIG1, EFCAB11, EFEMP2, EFNA1, EGR4, EHBP1L1, EHD1, EHMT1, EID1, EID2, EIF2B2,
EIF2B5, EIF3J-DT, EIF4A3, EIF4E3, EIF4ENIF1, ELF2, ELF3, ELF4, ELFN2, ELK1, ELN, ELP1, EML2, EML2-AS1, ENHO, ENPP2, ENTPD8, EOMES, EP300, EPB41L1, EPC2, EPHA1-AS1, EPHA2, EPHA3, EPHB2,
EPHX4, ERBB2, ERBB3, ERGIC1, ERI3, ERLN, ERP44, ESCO1, ESR1, ESRP2, ESRRA, ESYT1, ESYT2, ETFA, ETFB, ETHE1, EVX2, EWSAT1, EXOC3, EXOC3-AS1, EXOC3L4, EXOSC1, EXT1, EXTL2, F2RL1,
FA2H, FAAP20, FADS1, FADS3, FAF1, FAHD1, FAIM, FAM110D, FAM117B, FAM161B, FAM167B, FAM186B, FAM20B, FAM219A, FAM221B, FAM229A, FAM50B, FAM53B, FAM76A, FAM76B, FAM89B, FANCA, FAR1, FARSA, FAS,
FASTK, FASTKD3, FBLIM1, FBXL13, FBXL16, FBXL19, FBXL20, FBXL7, FBXL8, FBXO11, FBXO22, FBXO31, FBXO4, FBXO43, FBXO45, FBXO46, FBXW2, FBXW4, FBXW5, FCER2, FEM1B, FERMT2, FES, FFAR2, FGD3,
FGD5-AS1, FGF11, FGF13, FGFR4, FH, FHIP2A, FIBCD1, FIG4, FJX1, FKBP2, FLAD1, FLJ12825, FLJ33534, FLJ42351, FLNB, FLNC, FLOT1, FMNL1, FNBP1, FNDC3B, FNDC8, FOSL2, FOXF2, FOXH1, FOXI3,
FOXN2, FOXN3, FOXN3-AS1, FOXO1, FPGS, FREM2, FRK, FRMD6-AS1, FSCN1, FTSJ1, FUCA1, FUT4, FXYD7, FYB1, FZD5, G6PD, GAA, GABBR2, GABPB1-AS1, GABPB1-IT1, GAL, GAL3ST2, GAL3ST3, GALM, GAMT,
GAPVD1, GARRE1, GAS1RR, GAS2L3, GATA2, GATA6, GATAD1, GATAD2A, GCAT, GCFC2, GCH1, GCHFR, GCLM, GCN1, GDPGP1, GET3, GFM2, GINS4, GIT1, GJB4, GJB5, GJC2, GKAP1, GLA, GLS,
GLUD1, GMDS, GMDS-DT, GMFB, GNA12, GNA13, GNAO1, GNAS, GNPNAT1, GOLGA1, GOLIM4, GON4L, GPA33, GPATCH2, GPC1, GPCPD1, GPN2, GPR132, GPR137, GPR137C, GPR153, GPR157, GPR20, GPR3, GPR84,
GPRC5A, GPRC5C, GPS2, GPX1, GRAMD1A, GRAMD1C, GRAMD2A, GREB1L, GRID1, GRWD1, GSC, GSDMB, GSE1, GSG1L, GSN, GSR, GSTO1, GTF2I, GUCA2A, H1-0, H1-10-AS1, H19, H3C14, H3C15, H4C1,
H4C11, H4C12, HACD2, HADHB, HAGH, HAPSTR1, HBS1L, HCG11, HCG17, HCG18, HCG27, HDAC4, HDAC7, HDHD3, HECTD1, HECW2, HEMK1, HEPH, HERC5, HES1, HES4, HES5, HEXIM1, HEY1, HEY2,
HIBADH, HIGD2B, HINT1, HIP1, HIVEP3, HK1, HLA-DMB, HLA-DPA1, HLA-DPB1, HLA-F-AS1, HLCS, HM13, HMCES, HMCN1, HMGA1, HMGCL, HMGXB3, HMSD, HMX1, HMX3, HNRNPA3, HNRNPC, HNRNPF, HNRNPH1, HNRNPH2,
HNRNPR, HNRNPUL2, HNRNPUL2-BSCL2, HOMEZ, HOTTIP, HOXA10, HOXA10-AS, HOXA3, HOXA4, HOXA9, HOXB6, HOXC12, HOXC9, HOXD11, HPCAL1, HPRT1, HPS6, HR, HSF4, HSP90AA1, HSPA1A, HSPA5, HSPA6, HSPA9, HSPE1,
HSPE1-MOB4, HTR1D, HTR6, HVCN1, HYI, HYKK, IAH1, IBA57, IBTK, ICA1L, ICE1, ICOSLG, ID1, ID3, IER2, IFI30, IFI35, IFI6, IFITM4P, IFNAR1, IFNGR1, IFT20, IFT38, IGF2BP2, IGFL4,
IGFLR1, IKBIP, IKBKG, IKZF5, IL11, IL15, IL17RB, IL17REL, IL24, IL2RG, IL40, IL4I1, IL6ST, IMPDH1, INF2, ING2, INHA, INHBB, INHBC, INO80D, INPP5A, INPP5F, INSM1, INTS2, INVS,
IP6K1, IPO8, IQCE, IQCN, IRAG1, IRAG2, IRAK4, IRF1, IRF2BPL, IRF8, IRGQ, IRS1, IRX4, ISCA1, ISG15, ITGAL, ITGB1, ITGB1BP1, ITGB4, ITGB5, ITIH4, ITPK1, ITPKA, ITPR2, JADE2,
JAK3, JARID2, JCHAIN, JKAMP, JMJD8, JOSD1, JOSD2, JPH2, JPX, JUNB, JUND, JUP, KANSL1, KAT6B, KAT7, KATNBL1, KCMF1, KCNAB2, KCND2, KCNIP4, KCNK1, KCNK5, KCNK9, KCNN2, KCNN4,
KCNS2, KCTD11, KCTD19, KDM1A, KDM2A, KDM3B, KDM4A, KDM5B, KDM8, KEAP1, KHDC1, KHSRP, KIAA0040, KIAA0319, KICS2, KIDINS220, KIF18A, KIF1C, KIF21A, KIF2A, KIF3C, KIF4A, KIFBP, KIFC2, KIFC3,
KITLG, KLC2, KLF12, KLF13, KLF3-AS1, KLHL11, KLHL20, KLHL23, KLHL24, KLHL26, KLLN, KMT2A, KPNA1, KRT15, KRT17, KRT18, KRT5, KRT7, KRT8, KSR2, KTN1, KYNU, L2HGDH, L3HYPDH, LACTB2-AS1,
LAMA3, LAMA5, LAMB2, LAMP1, LAMTOR2, LAPTM5, LARP1B, LARS2, LASP1, LBX1-AS1, LCAT, LCNL1, LDAH, LENG8, LENG9, LEO1, LEPROTL1, LETM2, LETMD1, LGALS3, LGI3, LGR4, LGR6, LHX1, LHX2,
LHX3, LHX4, LIFR, LIMD2, LIMK1, LIMK2, LINC-PINT, LINC00111, LINC00112, LINC00265, LINC00313, LINC00466, LINC00473, LINC00479, LINC00482, LINC00499, LINC00612, LINC00623, LINC00667, LINC00707, LINC00857, LINC00862, LINC00869, LINC00887, LINC00896,
LINC00921, LINC00941, LINC00957, LINC00963, LINC01011, LINC01089, LINC01126, LINC01220, LINC01465, LINC01555, LINC01588, LINC01634, LINC02026, LINC02870, LINC02874, LINC02875, LINC02898, LINC02900, LINC02909, LIPT2, LITAF, LITATS1, LLGL2, LMNA, LMNB1,
LMTK1, LNCOC1, LNX2, LOC100287944, LOC100294145, LOC100506082, LOC100506178, LOC100506207, LOC100507373, LOC100507547, LOC153684, LOC257396, LOC285847, LOC344967, LOC389247, LOC389765, LOC400684, LOC644656, LOC646903, LOC728613, LOC730668, LOC91450, LONP1, LOXL2, LOXL4,
LPCAT4, LPIN2, LPP, LRIG2, LRP4-AS1, LRP5, LRPPRC, LRRC20, LRRC41, LRRC61, LRRC74B, LRRC74BNL, LRRC75A, LRSAM1, LRTOMT, LSM1, LSM14A, LSR, LSS, LTBR, LUC7L2, LY6E, LY6E-DT, LY6K, LY6S-AS1,
LY86, LYN, LYPD3, LZIC, M6PR, MACF1, MACIR, MAD2L2, MADD, MAFA, MAGEC1, MAGEC2, MAGI3, MAGIX, MALAT1, MALT1, MAML1, MAN1B1, MAN1B1-DT, MAN2A2, MANEA, MAP1LC3B, MAP3K11, MAP3K14, MAP3K3,
MAP3K5, MAP3K8, MAP4, MAPK1IP1L, MAPK6, MAPK8IP3, MAPK9, MAPKBP1, MAPRE2, MARCHF5, MARCKSL1, MARK1, MARK3, MARVELD1, MARVELD2, MAST1, MAT2B, MATCAP2, MATR3, MAZ, MB, MBD1, MBD2, MBNL1-AS1, MC1R,
MCFD2, MCM2, MCM3, MCM3AP-AS1, MCOLN1, MCRIP2, MCTP1, ME1, MEAF6, MED11, MED16, MED26, MED31, MEF2A, MEF2D, MEIOB, MEIS2, MELK, MELTF-AS1, MEN1, MEST, MET, METAP2, METTL26, METTL6,
METTL8, MFAP1, MFAP4, MFSD12, MGAT1, MGAT5B, MGME1, MGST3, MIB1, MICA, MICAL3, MICB, MICOS10, MICOS10-NBL1, MICU2, MID1IP1, MIDN, MIEF2, MIF4GD, MIMT1, MINDY2, MIOS, MIR1224, MIR1227, MIR1250,
MIR1258, MIR1260B, MIR1281, MIR141, MIR17, MIR17HG, MIR18A, MIR1908, MIR191, MIR196B, MIR19A, MIR19B1, MIR200C, MIR20A, MIR22, MIR2277, MIR22HG, MIR23A, MIR23AHG, MIR24-2, MIR27A, MIR2861, MIR301A, MIR30A, MIR3153,
MIR3158-1, MIR3175, MIR3190, MIR3194, MIR3196, MIR330, MIR3650, MIR3663, MIR3935, MIR3960, MIR425, MIR4257, MIR4289, MIR4434, MIR4435-1, MIR4435-2, MIR4444-1, MIR4470, MIR4479, MIR4492, MIR4500HG, MIR4505, MIR4515, MIR4519, MIR4520-2,
MIR4534, MIR4638, MIR4641, MIR4667, MIR4669, MIR4674, MIR4710, MIR4751, MIR4757, MIR4785, MIR4787, MIR4801, MIR484, MIR5187, MIR548AD, MIR548AO, MIR550A1, MIR550A2, MIR550B1, MIR661, MIR675, MIR92A1, MIR92B, MIR933, MIR937,
MIRLET7I, MKNK1, MLLT6, MMAA, MMP11, MMP2, MMRN2, MNT, MNX1, MOB3C, MOCS2, MORF4L1, MOXD1, MPC2, MPG, MPI, MPLKIP, MROH6, MROH8, MRPL34, MRPL36, MRPL38, MRPL45, MRPL45P2, MRPL48,
MRPS12, MRPS14, MRPS18C, MRPS30, MS4A1, MSANTD2, MSH3, MSH5, MSH5-SAPCD1, MSH6, MSL3, MSLN, MSMP, MSX1, MT2A, MTG1, MTG2, MTHFS, MTIF3, MTMR12, MTMR2, MTMR4, MTMR9, MTMR9LP, MTR,
MTRES1, MTSS2, MUC1, MUC2, MUS81, MVP, MXD3, MXD4, MYCBP2, MYF6, MYH7B, MYL6B, MYLIP, MYLK-AS1, MYO10, MYO16, MYO1C, MYO1G, MYO5A, MYO9A, MYOD1, MYOF, MYRF, MZF1-AS1, N4BP2,
NAA25, NAA60, NAB1, NACC1, NACC2, NAGK, NAGLU, NALF1, NALF2, NAP1L1, NAPA-AS1, NAPSA, NARF, NASP, NAXE, NBN, NCAPD3, NCAPG, NCBP2AS2, NCBP3, NCK1, NCKAP1, NCS1, NDE1, NDUFAF3,
NDUFS6, NDUFV3, NEAT1, NECAB3, NECAP1, NEDD4, NEDD8, NEDD8-MDP1, NEIL3, NEK2, NEK6, NEK8, NEU1, NEURL1, NEURL1B, NFATC4, NFE2, NFE2L1, NFIC, NFIL3, NFKB1, NFKB2, NFKBIE, NFKBIL1, NFS1,
NFYA, NFYC, NFYC-AS1, NGRN, NHERF2, NIBAN1, NIBAN2, NINJ1, NIPA2, NIPAL1, NIPBL, NLGN2, NLRX1, NME4, NME6, NME7, NMI, NMNAT1, NMRAL1, NMT1, NNT, NOG, NOL4L, NOP53, NOTCH1,
NOTCH3, NOVA2, NPAS2, NPAS3, NPHP3-AS1, NPRL2, NPTN, NR1D1, NR1D2, NR1H3, NR2F1-AS1, NR2F6, NR3C1, NR4A1, NR4A2, NRBP1, NRG1, NRP1, NRXN1, NSA2, NSD1, NSUN2, NT5DC1, NTN3, NTNG2,
NUAK1, NUBP2, NUCKS1, NUDT1, NUDT8, NUMA1, NUP42, NUP62, NUP98, NUSAP1, NXF1, OBSL1, ODC1, OGFRP1, OGG1, OIP5, OLFM1, OPTN, ORAI1, ORC2, ORC6, ORMDL1, OSER1, OSGIN1, OSMR,
OTUB1, OTULINL, OXSR1, P2RX6, P2RX6P, P2RY6, P4HB, P4HTM, PAAF1, PABPC1, PABPC4, PACS2, PACSIN2, PACSIN3, PAGR1, PAICS, PANK3, PAPPA, PARP1, PARP16, PARP9, PARVA, PAX2, PBK, PBX3,
PCBD2, PCDH12, PCDHB5, PCGF5, PCIF1, PCK2, PCMTD2, PCNT, PCSK1, PCYT1B, PDCD10, PDCD6, PDE4D, PDE4DIP, PDE7A, PDE8A, PDGFA-DT, PDK1, PDP2, PDXDC1, PDXDC2P-NPIPB14P, PDZD11, PDZD7, PDZD9, PDZK1,
PEA15, PENK, PEX16, PEX2, PFKFB2, PFKFB3, PFKL, PFN3, PGAP2, PGAP4, PGAP6, PGM1, PHACTR4, PHC3, PHF1, PHF13, PHLDA2, PHLDA3, PHLDB2, PHTF2, PHYH, PHYKPL, PIANP, PICALM, PIEZO1,
PIGT, PIGY, PIK3AP1, PIK3C2B, PIK3R2, PIK3R3, PIK3R5, PILRB, PIM3, PINK1, PIP4K2B, PIP4K2C, PISD, PITPNM1, PJA2, PKD2L2, PKM, PKMYT1, PKN2, PKN3, PKP2, PKP3, PLAGL2, PLAUR, PLCB3,
PLCG2, PLCL1, PLD1, PLEC, PLEKHA1, PLEKHA2, PLEKHA3, PLEKHA4, PLEKHA8, PLEKHG5, PLEKHH1, PLEKHH3, PLEKHJ1, PLEKHM2, PLEKHN1, PLK3, PLLP, PLSCR4, PMEL, PMPCA, PMS1, PMS2, PMS2P1, PMS2P2, PMS2P3,
PMS2P5, PNMT, PNRC1, POC1A, POFUT1, POGLUT2, POLD1, POLD4, POLE, POLR1C, POLR1G, POLR2H, POLR2K, POLR2L, POU2F1, POU2F3, POU5F1, PPARGC1B, PPAT, PPIA, PPL, PPM1D, PPM1F, PPM1G, PPM1J,
PPM1K, PPP1CA, PPP1R12C, PPP1R13L, PPP1R14B, PPP1R15A, PPP1R15B, PPP1R16B, PPP1R3C, PPP1R3G, PPP2R5A, PPP2R5B, PPP4R1L, PPP4R3A, PPP6C, PPT2, PPT2-EGFL8, PRC1, PRCC, PRCD, PRDM11, PRDM12, PRDM4, PRDX3, PRECSIT,
PRELID1, PRELID3A, PRICKLE4, PRIM2, PRKAB2, PRKCI, PRKD2, PRKDC, PRMT1, PRMT2IP, PROSER2-AS1, PRPF18, PRPF4, PRPF40A, PRPF6, PRR14, PRR15, PRR7-AS1, PRRC1, PRRT1, PRRT3, PSCA, PSMA7, PSMB9, PSMD5,
PSME2, PTAFR, PTAR1, PTBP1, PTCH1, PTDSS2, PTEN, PTGER4, PTGES, PTGES2, PTGES2-DT, PTGES3, PTGS2, PTH1R, PTK6, PTMA, PTP4A2, PTPN3, PTPN7, PTRH1, PTTG1IP, PUSL1, PWWP2B, PXMP2, PXMP4,
PYGL, PYGO1, PYROXD2, QTMAN, R3HCC1L, RAB10, RAB11FIP3, RAB24, RAB30-DT, RAB31, RAB3IL1, RAB4B, RAB4B-EGLN2, RAB5B, RAB7A, RABEP1, RACK1, RAD18, RAD50, RAD51-AS1, RAD52, RAET1E, RAI14, RALB, RANBP10,
RAPGEF6, RARA, RASAL2-AS1, RASGRP1, RASIP1, RASSF1, RASSF3, RASSF8, RASSF8-AS1, RBL2, RBM15, RBM27, RBM34, RBM4, RBM5, RBPJ, RC3H2, RCOR2, REL, RELB, RELT, REPIN1, RERE, RESF1, REST,
RET, RFTN1, RFWD3, RFX1, RFX7, RGL1, RGMA, RGS2, RGS7BP, RHEBL1, RHOB, RHOBTB2, RHOF, RHOV, RHPN2, RIBC1, RIF1, RIGI, RILPL1, RIMKLB, RIMS3, RIMS4, RIOK3, RIPOR1, RIPOR3,
RLF, RMDN3, RND2, RNF11, RNF13, RNF14, RNF145, RNF168, RNF19B, RNF2, RNF25, RNF4, RNFT1, RNPEP, RNPEPL1, RNU6ATAC, ROCK1P1, RP1L1, RPL10, RPL12, RPL32, RPL36A, RPL36A-HNRNPH2, RPL7, RPP25,
RPS10, RPS10-NUDT3, RPS16, RPS2, RPS25, RPS6KA1, RPS6KA2, RPS6KA4, RPUSD2, RRAD, RRAS, RRAS2, RRBP1, RRM2, RRM2B, RRP8, RSAD1, RSRP1, RTBDN, RTTN, RUNDC3B, RUNX1, RUSC1, RUSC1-AS1, RUSC2,
RUVBL2, S100A11, S100A13, S100A6, S100P, S100PBP, S1PR4, SACK1A, SACK1D, SACK1F, SAMD1, SAMD10, SAMD13, SAMD8, SAMHD1, SAMSN1, SAP30L, SARS1, SASH1, SATB2, SCAF1, SCAF8, SCAMP2, SCAND1, SCARB1,
SCCPDH, SCN1A, SCN8A, SCRIB, SCX, SDAD1, SDC1, SDC4, SDE2, SDF2L1, SDK2, SEC22B, SEC22C, SEH1L, SELENOF, SEMA3B, SEMA3F, SEMA4B, SEMA5B, SEMA6A, SEMA6C, SENP8, SEPT5-GP1BB, SEPTIN5, SEPTIN6,
SEPTIN8, SEPTIN9, SERHL2, SERPINB10, SERPINE1, SERPINI1, SERTAD3, SESN1, SESTD1, SETD1B, SETD3, SETD4, SETD5, SETD9, SF3A2, SF3B2, SF3B4, SFMBT1, SFRP2, SFTPC, SFXN2, SFXN5, SGF29, SGK1, SGK3,
SGMS1, SGSM2, SGTB, SH2B3, SH2D3A, SH2D4A, SH3GLB2, SHARPIN, SHB, SHBG, SHCBP1, SHISA5, SHISA8, SHLD2, SHMT1, SHMT2, SHTN1, SIK1, SIM2, SIN3A, SIPA1, SIPA1L3, SIRPA, SIX5, SKA2,
SKAP1, SKIL, SKP1, SLC10A3, SLC11A2, SLC12A2, SLC12A2-DT, SLC12A3, SLC13A3, SLC16A1, SLC16A3, SLC16A5, SLC16A6, SLC17A7, SLC1A5, SLC20A1, SLC25A10, SLC25A13, SLC25A28, SLC25A36, SLC25A38, SLC25A42, SLC25A45, SLC27A3, SLC28A3,
SLC29A1, SLC29A2, SLC2A4RG, SLC2A8, SLC30A9, SLC35B3, SLC35E2A, SLC35E2B, SLC35G6, SLC35H1, SLC38A2, SLC39A5, SLC39A6, SLC43A1, SLC44A1, SLC45A4, SLC47A2, SLC4A2, SLC4A8, SLC50A1, SLC5A6, SLC66A3, SLC6A10P, SLC6A9, SLC7A10,
SLC7A2, SLC7A5, SLC7A7, SLC9A3-OT1, SLIT2, SLX1A, SLX1A-SULT1A3, SLX1B, SLX1B-SULT1A4, SMAD6, SMAD7, SMARCC1, SMARCD2, SMC1A, SMCHD1, SMCR5, SMCR8, SMG1, SMG1P1, SMG1P3, SMG1P5, SMG7, SMG7-AS1, SMG9, SMIM13,
SMIM14, SMIM22, SMTN, SNAP25, SNAPC3, SNCAIP, SNHG15, SNHG4, SNORA10, SNORA31, SNORA37, SNORA64, SNORA65, SNORA70, SNORA74A, SNORD12C, SNORD84, SNORD88C, SNORD95, SNORD96A, SNRNP70, SNRPE, SNX5, SOBP, SORT1,
SOX12, SOX15, SP5, SPAG4, SPART, SPART-AS1, SPATA12, SPATA33, SPDL1, SPECC1, SPECC1L, SPEN-AS1, SPHK1, SPHK2, SPI1, SPIDR, SPIRE1, SPIRE2, SPN, SPNS1, SPOCK1, SPON2, SPOP, SPRED2, SPSB2,
SRCIN1, SRD5A1, SREBF1, SRF, SRGAP1, SRP72, SRPK2, SRSF4, SSBP2, SSBP4, SSH1, SSH3, SSNA1, SSTR5-AS1, ST3GAL4, ST6GALNAC2, ST7, ST7-OT4, ST8SIA2, ST8SIA3, STAG3L1, STAG3L2, STAG3L3, STAR, STARD4,
STARD4-AS1, STAU1, STC1, STK10, STK26, STKLD1, STOM, STOX1, STRA6, STRIP2, STX10, STX16, STX4, STXBP1, STYXL2, SUCLA2, SUCLG2, SUFU, SULT1A1, SULT1A2, SULT1A3, SULT1A4, SULT1E1, SUMO2, SUMO3,
SUPT7L, SWAP70, SWT1, SYAP1, SYCE1L, SYNC, SYNGR3, SYNPO, SYT3, SYT7, TAB2, TACO1, TADA1, TADA2A, TAF11, TAF4, TAF4B, TAFA5, TAFAZZIN, TAGLN2, TAGLN3, TAOK3, TAP1, TAPBP, TARBP2,
TARS1, TARS3, TAS1R3, TASOR, TBC1D10C, TBC1D16, TBC1D17, TBC1D4, TBC1D5, TBC1D8, TBCC, TBCE, TBL1X, TBL1XR1, TBP, TBX2, TCAF1, TCAIM, TCEA2, TCIRG1, TDP1, TDRD10, TDRKH, TEAD1, TEAD2,
TEAD3, TEAD4, TECR, TEDC1, TEF, TERF1, TERF2, TESK1, TEX2, TEX30, TFAP2E, TFRC, TGFBR3, TGIF1, THAP4, THBS1, THEM6, THG1L, THOC5, THTPA, THYN1, TIFA, TIGD6, TIMP4, TINAGL1,
TIPRL, TKFC, TLCD1, TLCD2, TLN1, TLR1, TLR10, TLR6, TLX3, TM2D1, TM2D3, TMC5, TMC6, TMC8, TMED4, TMED7, TMED7-TICAM2, TMEM105, TMEM126B, TMEM14A, TMEM156, TMEM164, TMEM170A, TMEM178A, TMEM190,
TMEM200B, TMEM215, TMEM239, TMEM250, TMEM263, TMEM37, TMEM38A, TMEM43, TMEM44, TMEM52, TMEM59L, TMEM63A, TMEM95, TMOD1, TMOD3, TMTC3, TMUB1, TNC, TNFAIP1, TNFAIP8, TNFRSF10B, TNFRSF11A, TNFRSF13B, TNFRSF13C, TNFSF14,
TNNI2, TNNI3, TNPO1, TNRC6A, TNS3, TNXB, TOB2, TOGARAM2, TOMM34, TOMM70, TOP2A, TOP3A, TOR1AIP1, TP53, TP53I13, TPBG, TPD52L2, TPGS1, TPK1, TPM2, TPRA1, TPT1, TPT1-AS1, TRADD, TRAF2,
TRAF4, TRAM1, TRAM2, TRAPPC4, TRERF1, TRIB1, TRIB3, TRIM25, TRIM37, TRIM52, TRIM65, TRIM8, TRMT1, TRMT1L, TRMT2A, TRMT6, TROAP, TRPT1, TRUB2, TSC22D2, TSC22D4, TSEN34, TSG101, TSLIG3B, TSNAX,
TSNAX-DISC1, TSNAXIP1, TSPAN17, TSPAN2, TSPAN3, TSPAN9, TTBK2, TTC16, TTC17, TTC7A, TTC7B, TTC9C, TTLL1, TUBB3, TUBB6, TUBG2, TUBGCP2, TUBGCP4, TUSC1, TXNRD1, TYSND1, U2AF1L4, UBASH3A, UBE2C, UBE2D3,
UBE2I, UBE2L3, UBE2Q1, UBE2R2, UBE3A, UBL3, UBL4A, UBQLN4, UBR2, UBTD1, UBTF, UBXN11, UCA1, UEVLD, UHMK1, ULK2, ULK4, UNC5A, UNC93B1, UNK, UNKL, UPF3A, UQCR11, UQCRH, USP13,
USP20, USP25, USP27X-DT, USP3-AS1, USP33, USP42, UST, UTP18, UTP4, UTS2B, UVRAG, VAPA, VASN, VASP, VAV1, VAV2, VAV3, VDAC1, VEGFA, VEGFB, VIM, VPS13C, VPS26C, VPS45, VPS51,
VSTM2B, VSTM2L, VTRNA1-1, WASF1, WBP4, WDFY2, WDPCP, WDR18, WDR53, WDR54, WDR74, WDR81, WDR87, WDR90, WDSUB1, WEE1, WFIKKN1, WNK2, WNT1, WNT11, WNT3A, WNT5A, WNT6, WNT7A, WSB1,
WTAP, XK, XPO6, XPOT, XRCC2, XXYLT1, YARS1, YBX1, YBX2, YIPF6, YJU2B, YTHDF2, YWHAZ, ZAR1L, ZBED5, ZBED5-AS1, ZBTB11, ZBTB11-AS1, ZBTB21, ZBTB26, ZBTB34, ZBTB4, ZBTB42, ZBTB7B, ZBTB7C,
ZC2HC1C, ZC3H10, ZC3H12C, ZC4H2, ZCCHC24, ZCCHC3, ZCWPW1, ZDBF2, ZDHHC14, ZDHHC17, ZDHHC2, ZDHHC22, ZDHHC23, ZDHHC4, ZEB2-AS1, ZFAS1, ZFP36L2, ZFP62, ZFYVE27, ZFYVE9, ZHX1, ZHX1-C8orf76, ZIC2, ZKSCAN2, ZMIZ1-AS1,
ZMYND10, ZMYND12, ZMYND8, ZNF143, ZNF169, ZNF18, ZNF181, ZNF219, ZNF248, ZNF280B, ZNF282, ZNF302, ZNF318, ZNF335, ZNF341, ZNF385A, ZNF385B, ZNF425, ZNF426, ZNF428, ZNF436, ZNF436-AS1, ZNF438, ZNF449, ZNF488,
ZNF500, ZNF566, ZNF576, ZNF593, ZNF607, ZNF608, ZNF639, ZNF641, ZNF653, ZNF664, ZNF664-RFLNA, ZNF672, ZNF689, ZNF696, ZNF703, ZNF766, ZNF84, ZNFX1, ZNG1A, ZNG1C, ZNG1E, ZNG1F, ZNRD2, ZNRD2-DT, ZNRF1,
ZNRF2P1, ZNRF3-AS1, ZSCAN29, ZSWIM6, ZYG11A, ZZZ3

Regulator: TFAP2C (transcription factor AP-2 gamma)
